Organism: Rattus norvegicus
Source: Gene Ontology annotations
Aspect: molecular function
Evidence codes: IDA direct assay; IEA electronic annotation; IPI physical interaction; ISO sequence orthology; TAS traceable author statement

Genes annotated directly (7):
- Ube2i (ubiquitin-conjugating enzyme E2I): enables, IPI with RGD:1351290 PMID:9013644
- Sox9: enables, IPI with Tcf3 PMID:19828133
- Ep300 (EP300 lysine acetyltransferase): enables, IPI with Creb1, Tcf3 PMID:11466227
- Tcf4: enables, IPI with UniProtKB:B5DFF0 PMID:15831523
- Id3 (inhibitor of DNA binding 3): enables, TAS PMID:11316735; ISO
- Psmd9 (proteasome 26S subunit, non-ATPase 9): enables, IDA PMID:10567574; IPI with Tcf3 PMID:10567574
- Tcf3: enables, IPI with Psmd9 PMID:10567574; IPI with UniProtKB:B5DFF0 PMID:15831523; IPI with UniProtKB:Q64124 PMID:19828133; ISO

Genes annotated directly: enables, ISO (16):
Bhlhe40, Bhlhe41, Bmal1, Fhl2, Figla, Ikzf4, Lmo2, Myod1, Ncapg2, Runx2, Scx, Sirt1, Sp1, Twist1, Usf1, Usf2

Genes annotated directly: enables, IEA; ISO (10):
Map3k10, Smad3, Hand1, Tcf21, Ascl1, Tcf12, Isl1, Foxh1, Tcf15, Ascl2

Further genes annotated to more specific terms (6):
- Csrp3 (cysteine and glycine rich protein 3)
- Mos (MOS proto-oncogene, serine/threonine kinase)
- Kdm1a (lysine demethylase 1A)
- Tsc22d3 (TSC22 domain family, member 3)
- Crebbp (CREB binding lysine acetyltransferase)
- Klf5

GO term: bHLH transcription factor binding
Binding to a basic Helix-Loop-Helix (bHLH) superfamily of transcription factors, important regulatory components in transcriptional networks of many developmental pathways.
Identifier: GO:0043425
Parent terms: is a DNA-binding transcription factor binding
Child terms with annotated genes: MRF binding (8)
